calmodulin-dependent protein phosphatase activity
Candida albicans SC5314, Gene Ontology annotations

Catalysis of the reaction: protein serine/threonine phosphate + H2O = protein serine/threonine + phosphate, dependent on the presence of calcium-bound calmodulin.

Identifier: GO:0033192
Synonyms: calcium- and calmodulin-dependent protein phosphatase activity; calcium/calmodulin-dependent protein phosphatase activity
Parent terms: is a calcium-dependent protein serine/threonine phosphatase activity
Aspect: molecular function
Evidence codes: IBA biological aspect of ancestor; IEA electronic annotation

Genes annotated directly (1):
- CMP1 (calcineurin catalytic subunit A): enables, IEA; IBA
